Organism: Homo sapiens
Source: Harmonizome dataset NURSA Protein Complexes
Set type: protein complex
Association: protein-protein complex associations by identification of protein in complex recovered using IP-MS
Measurement: protein complex by immuno-precipitation followed by mass spectrometry

Genes (110):
- ACOXL (acyl-CoA oxidase like)
- ACTB (actin beta)
- ACTG2 (actin gamma 2, smooth muscle)
- AHNAK (AHNAK nucleoprotein)
- ALPK2 (alpha kinase 2)
- ARMC7 (armadillo repeat containing 7)
- BUD13 (BUD13 spliceosome associated protein)
- C4B (complement C4B (Chido/Rodgers blood group))
- CCT3 (chaperonin containing TCP1 subunit 3)
- CCT4 (chaperonin containing TCP1 subunit 4)
- CCT8 (chaperonin containing TCP1 subunit 8)
- CFAP46 (cilia and flagella associated protein 46)
- CLASP2 (cytoplasmic linker associated protein 2)
- CLTC (clathrin heavy chain)
- CLTCL1 (clathrin heavy chain like 1)
- CNOT1 (CCR4-NOT transcription complex subunit 1)
- CNOT10 (CCR4-NOT transcription complex subunit 10)
- CNOT9 (CCR4-NOT transcription complex subunit 9)
- CRMP1 (collapsin response mediator protein 1)
- CSF1R (colony stimulating factor 1 receptor)
- CSTA (cystatin A)
- DARS1 (aspartyl-tRNA synthetase 1)
- DCD (dermcidin)
- DSG1 (desmoglein 1)
- DSP (desmoplakin)
- EEF1A1 (eukaryotic translation elongation factor 1 alpha 1)
- EEF1A2 (eukaryotic translation elongation factor 1 alpha 2)
- EEF1D (eukaryotic translation elongation factor 1 delta)
- EEF1G (eukaryotic translation elongation factor 1 gamma)
- EML3 (EMAP like 3)
- ENAH (ENAH actin regulator)
- ENO1 (enolase 1)
- EPRS1 (glutamyl-prolyl-tRNA synthetase 1)
- EWSR1 (EWS RNA binding protein 1)
- FHL2 (four and a half LIM domains 2)
- FHL3 (four and a half LIM domains 3)
- FN1 (fibronectin 1)
- GIGYF2 (GRB10 interacting GYF protein 2)
- H2AZ2 (H2A.Z variant histone 2)
- H2BC3 (H2B clustered histone 3)
- HELB (DNA helicase B)
- HIP1R (huntingtin interacting protein 1 related)
- HNRNPA0 (heterogeneous nuclear ribonucleoprotein A0)
- HNRNPM (heterogeneous nuclear ribonucleoprotein M)
- HNRNPU (heterogeneous nuclear ribonucleoprotein U)
- HRH2 (histamine receptor H2)
- HSP90AA1 (heat shock protein 90 alpha family class A member 1)
- HSP90AB1 (heat shock protein 90 alpha family class B member 1)
- HSPA1A (heat shock protein family A (Hsp70) member 1A)
- HSPA1B (heat shock protein family A (Hsp70) member 1B)
- HSPA1L (heat shock protein family A (Hsp70) member 1 like)
- HSPA2 (heat shock protein family A (Hsp70) member 2)
- HSPA5 (heat shock protein family A (Hsp70) member 5)
- HSPA6 (heat shock protein family A (Hsp70) member 6)
- HSPA8 (heat shock protein family A (Hsp70) member 8)
- HSPB1 (heat shock protein family B (small) member 1)
- IARS1 (isoleucyl-tRNA synthetase 1)
- IGF2BP1 (insulin like growth factor 2 mRNA binding protein 1)
- IGFBP3 (insulin like growth factor binding protein 3)
- IQGAP1 (IQ motif containing GTPase activating protein 1)
- JUP (junction plakoglobin)
- KARS1 (lysyl-tRNA synthetase 1)
- KNSTRN (kinetochore localized astrin (SPAG5) binding protein)
- LARS1 (leucyl-tRNA synthetase 1)
- LDHA (lactate dehydrogenase A)
- LMNA (lamin A/C)
- LRRC40 (leucine rich repeat containing 40)
- LUZP1 (leucine zipper protein 1)
- MARS1 (methionyl-tRNA synthetase 1)
- MPRIP (myosin phosphatase Rho interacting protein)
- NDRG1 (N-myc downstream regulated 1)
- NF1 (neurofibromin 1)
- NUCLEOLIN (nucleolin multifunctional protein)
- PARP4 (poly(ADP-ribose) polymerase family member 4)
- PCBP1 (poly(rC) binding protein 1)
- PCBP2 (poly(rC) binding protein 2)
- PCDH18 (protocadherin 18)
- PCMT1 (protein-L-isoaspartate (D-aspartate) O-methyltransferase)
- PDXDC1 (pyridoxal dependent decarboxylase domain containing 1)
- PIK3CD (phosphatidylinositol-4,5-bisphosphate 3-kinase catalytic subunit delta)
- PPP1R12A (protein phosphatase 1 regulatory subunit 12A)
- PPP1R12C (protein phosphatase 1 regulatory subunit 12C)
- PUM1 (pumilio RNA binding family member 1)
- RACGAP1 (Rac GTPase activating protein 1)
- RARS1 (arginyl-tRNA synthetase 1)
- RNF149 (ring finger protein 149)
- RPL13 (ribosomal protein L13)
- RPS3 (ribosomal protein S3)
- RYR1 (ryanodine receptor 1)
- SDAD1 (SDA1 domain containing 1)
- SPAG5 (sperm associated antigen 5)
- TAOK3 (TAO kinase 3)
- TCF20 (transcription factor 20)
- TRIM21 (tripartite motif containing 21)
- TRIM3 (tripartite motif containing 3)
- TRIM6-TRIM34 (TRIM6-TRIM34 readthrough)
- TRIOBP (TRIO and F-actin binding protein)
- TRIP13 (thyroid hormone receptor interactor 13)
- TUBA1C (tubulin alpha 1c)
- TUBA3E (tubulin alpha 3e)
- TUBB (tubulin beta class I)
- TUBB2A (tubulin beta 2A class IIa)
- TUBB4B (tubulin beta 4B class IVb)
- TUBB6 (tubulin beta 6 class V)
- TUBB7P (tubulin beta 7 pseudogene)
- UACA (uveal autoantigen with coiled-coil domains and ankyrin repeats)
- UBAP2L (ubiquitin associated protein 2 like)
- VASP (vasodilator stimulated phosphoprotein)
- VIM (vimentin)
- XPO4 (exportin 4)

Set: BL1825 (TAOK3)
